Organism: Xenopus laevis
Source: Gene Ontology annotations
Aspect: biological process
Evidence codes: IEA electronic annotation; IMP mutant phenotype; ISS sequence or structural similarity

Genes annotated directly (5):
- erbb4.L (erb-b2 receptor tyrosine kinase 4 L homeolog): acts upstream of or within, IEA
- erbb4.S (erb-b2 receptor tyrosine kinase 4 S homeolog): acts upstream of or within, IEA
- hspg2.L (heparan sulfate proteoglycan 2 L homeolog): acts upstream of or within, IEA
- insm1.L (insulinoma associated 1 L homeolog): acts upstream of or within, IMP PMID:19705447
- tcf21.L (transcription factor 21 L homeolog): acts upstream of or within, ISS

Further genes annotated to more specific terms (21):
- ag1.S (anterior gradient 1 S homeolog)
- edil3.L (EGF like repeats and discoidin domains 3 L homeolog)
- foxi1.L (forkhead box I1 L homeolog)
- gcm2.S (glial cells missing homolog 2 S homeolog)
- hhex.L (hematopoietically expressed homeobox L homeolog)
- hnf1a.L (HNF1 homeobox A L homeolog)
- hnf1a.S (HNF1 homeobox A S homeolog)
- hnf1b.L (HNF1 homeobox B L homeolog)
- hnf1b.S (HNF1 homeobox B S homeolog)
- jag1.S (jagged 1 S homeolog)
- map3k10.L (mitogen-activated protein kinase kinase kinase 10 L homeolog)
- pak3.L (p21 protein (Cdc42/Rac)-activated kinase 3 L homeolog)
- pax2.L (paired box 2 L homeolog)
- pax3.L (paired box 3 L homeolog)
- pax3.S (paired box 3 S homeolog)
- pax7.L (paired box 7 L homeolog)
- pax7.S (paired box 7 S homeolog)
- prox1.L (prospero homeobox 1 L homeolog)
- ptf1a.L (pancreas associated transcription factor 1a L homeolog)
- sfrp5.L (secreted frizzled-related protein 5 L homeolog)
- zbtb26.L (zinc finger and BTB domain containing 26 L homeolog)

GO term: gland development
The process whose specific outcome is the progression of a gland over time, from its formation to the mature structure. A gland is an organ specialised for secretion.
Identifier: GO:0048732
Parent terms: is a animal organ development
Child terms with annotated genes: liver development (7); thyroid gland development (3); exocrine pancreas development (1); hatching gland development (4); parathyroid gland development (1); cement gland development (5)
